# Tongue cancer

Organism: Homo sapiens
Source: Enrichr library Rare Diseases AutoRIF Gene Lists
Set type: genes associated with a disease
Resource: https://amp.pharm.mssm.edu/geneshot/

Genes (113):
BID, BAD, KIT, BMI1, TP53, CCK, SLN, ARC, NOS2, F2, ITCH, CDKN1A, MMP9, BCR, TCF3, TTPA, GSK3B, TERT, RHO, KRAS, RHOA, CDKN1B, CXCR4, NANOG, CASP8,
TG, C2, ATG5, VIP, CD34, ERBB2, SNAI1, CDKN2A, STAT3, CASP3, CAST, ANG, KY, MYC, AGA, BCL2L1, CCNB1, LGALS3, POR, FOXP3, CTNNB1, OSCAR, EGF, CA2, CA9,
IGF1R, BIRC5, HP, TGFB1, ABCG2, PCNA, SOD2, AKT1, PTK2, APC, VEGFA, PTEN, IDE, REN, CD44, LAMC2, CD4, SOX2, EWSR1, CCND1, VEGFC, MSC, RET, MVD, PTGS2,
ADM, CD68, PIK3CA, FOS, HEBP1, CDK4, MTOR, CAD, COIL, HGF, SRC, BRAF, GAN, BCL2, RELA, GFAP, MMP2, SRI, NOTCH1, NODAL, HRAS, MMP1, MKI67, NSF, C3,
TP63, HIF1A, CEACAM5, GAL, PDPN, BAX, EPCAM, TNF, TWIST1, FAS, EGFR, NFE2L2, PAM
